LCLC-97TM1
Homo sapiens, Harmonizome dataset COSMIC Cell Line Gene CNV Profiles

disease: carcinoma, large cell (Cell Line Ontology, CLO_0007283)

Set type: cell line
Association: gene-cell line associations by copy number variation of gene across cell lines
Measurement: copy number variation by microarray

High copy number (4):
- MEF2D (myocyte enhancer factor 2D)
- RHBG (Rh family B glycoprotein)
- MIR9-1HG (MIR9-1 host gene)
- MIR9-1 (microRNA 9-1)

Low copy number (11):
- LOC646762
- MKKS (MKKS centrosomal shuttling protein)
- JAG1 (jagged canonical Notch ligand 1)
- SLX4IP (SLX4 interacting protein)
- SIGLEC5 (sialic acid binding Ig like lectin 5)
- OR52N5 (olfactory receptor family 52 subfamily N member 5)
- SIGLEC14 (sialic acid binding Ig like lectin 14)
- AMY2A (amylase alpha 2A)
- AMY1A (amylase alpha 1A)
- OR52N1 (olfactory receptor family 52 subfamily N member 1)
- ALG1L2 (ALG1 chitobiosyldiphosphodolichol beta-mannosyltransferase like 2)
